brachial plexus neuritis
Homo sapiens, Rat Genome Database disease ontology annotations

A brachial plexus neuropathy that affects the chest, shoulder, arm and hand.

Identifier: DOID:3689
Synonyms: amyotrophic neuralgia; amyotrophic neuralgias; Brachial Neuralgia; brachial neuralgias; Brachial Neuritis; Cervico Brachial Neuralgia
Parent terms: is a neuritis; is a syndrome; is a brachial plexus neuropathy
Evidence codes: EXP inferred from experiment; IAGP association of genotype and phenotype

Genes annotated directly (1):
- SEPTIN9 (septin 9): EXP from CTD PMID:17546647; IAGP from ClinVar; IAGP from OMIM; 4 more
